Organism: Mus musculus
Source: Gene Ontology annotations
Aspect: biological process
Evidence codes: IDA direct assay; IMP mutant phenotype

Genes annotated directly (2):
- Hes1 (hes family bHLH transcription factor 1): acts upstream of or within, IMP (occurs in pancreas primordium dorsal bud; negatively regulates pancreatic A cell differentiation) PMID:10615124
- Mir7-1 (microRNA 7-1): acts upstream of or within, IDA PMID:22764048; IMP PMID:22764048

GO term: negative regulation of pancreatic A cell differentiation
Any process that stops, prevents, or reduces the frequency, rate or extent of pancreatic A cell differentiation.
Identifier: GO:2000227
Synonyms: negative regulation of pancreatic alpha cell differentiation
Parent terms: is a negative regulation of multicellular organismal process; is a regulation of pancreatic A cell differentiation; is a negative regulation of enteroendocrine cell differentiation
Regulates: negatively regulates pancreatic A cell differentiation
